Organism: Homo sapiens
Source: Harmonizome dataset CCLE Cell Line Gene Expression Profiles
Set type: cell line
Association: gene-cell line associations by differential expression of gene across cell lines
Measurement: gene expression by microarray

High expression (298):
HAPLN3, ATP6V1C2, FAM107A, UCP1, ATP2B2, CALB2, CDKL5, SLC2A12, ABHD11, TMED4, RGS10, IMPA2, CTNNA1, PIK3R3, ORMDL2, TLL2, CHST6, OIT3, MAL, UBE2H, GDPD5, CCDC159, CAPN13, CTBP2, PEDS1,
ANOS1, THEMIS2, RAB3D, GGTA1P, PP14571, SLPI, MYH14, TMEM205, MINDY2, MFGE8, BAIAP2, NECAB3, CERS4, SLC4A11, IL1R1, KCTD1, MEOX1, RS1, APOBEC3F, CCNYL1, CRB3, FBXL2, LIAT1, TNNC1, SPMAP1,
PAX8, CDR2L, LEFTY1, ARL15, GUCY1B1, JMJD7, MKNK2, KAZN, RNF180, NPAS3, SH3GL1, RABGGTA, METTL21A, PADI2, CAPS, FDXR, GDA, RRP7A, UBA1, CYTH3, STXBP6, HIGD1A, CXADR, RIBC1, MOSPD2,
SOX17, SCGB1D1, PGAP6, HDAC11, HES2, ALKBH7, CCNE1, CASC2, PALM, ETFBKMT, CLEC16A, GRIN3B, TRMT10A, SPRY3, SFTPD, CPAMD8, MPND, EIF4E2, ARL4D, RRAS2, FAM187B, BICDL2, APEH, FAM149B1, CIPC,
KCNK15, TUBB4B, ECSCR, MYL5, LDHD, EMX2OS, HOXA6, WNT7A, CERT1, PTRH1, CTSV, SYNJ2BP, PRR5, AFDN-DT, MC3R, SLCO3A1, ELMOD2, TENT5B, CCDC51, SOCS3, SCGB2A1, BAX, MPPED2, UNC93B1, PPL,
EPHX1, TJP3, ULBP3, PRIMA1, TM7SF2, BBLN, GEMIN8, ESPN, PLEKHG1, SH3GLB2, MGST2, CRACDL, CDK16, EDA, CLDN10, LIMK2, EPS8L2, ACOX2, SLC39A8, FHDC1, PGS1, NRTN, PNKP, FCHO2, ADORA1,
IDE, ATP5IF1, POLR2L, SPRY1, ZDHHC20, TSGA10, EDC3, ERLIN2, LOC91450, CPNE2, PSAT1, HEBP2, EMX2, TMEM187, ERBB4, PAQR7, GSTA4, MUC16, TNNI3, PDGFB, CNOT11, SLC34A2, TAS2R9, SP8, PRSS8,
SLC6A4, SERHL2, TMEM170A, TTC39C, TMEM50B, IL1R2, MCU, PNPLA4, GRHPR, PLEKHH3, ADAM2, TLE6, LOC100505474, HOXA-AS3, FGF18, RAB11FIP4, THAP8, MSX1, GLIS3-AS1, ADORA2A-AS1, DNAH11, GPX4, OSBP2, LYPD6B, SPATA2L,
B4GALT5, C19orf53, HMGCR, PLXNB2, DDX3X, SLC25A11, POR, ZNF423, UBTD1, MRPS5, DNAL4, FBXW5, FAT2, CPLX3, LRTOMT, ZNRF1, SOD3, SSBP4, CKMT2, PDE3A, ALS2CL, DEPTOR, HINT3, SLC25A41, ISYNA1,
PIGG, OTOS, RD3, STOX2, SNX2, LINC00475, DRC10, MPPE1, HIGD2A, SLIT2-IT1, NDUFAF3, PDHB, TP53INP1, RIPK4, TMEM256, NCS1, IER5L, CSPG5, GFUS, PXMP4, AVP, ZIC5, PPM1J, SLC25A39, SLC26A2,
GGACT, HGFAC, PTPRJ, IQUB, EZR, SLC23A3, MISP, FRRS1L, HOXA5, DIRAS2, METTL27, HAGLR, ASS1, ATP5PO, UQCR10, LINC00113, ANKRD52, CHMP1B, ENDOG, OR8B2, OR2W1, PGP, NCALD, RBP4, ACTR1B,
KLHDC9, NDUFA11, HOXD1, MVD, ITIH5, ARRDC1, GYS1, NKX2-8, SLC25A2, HMGCS1, RALBP1, NMRK2, CLUL1, CASTOR1, CCL8, TCN2, ARSD, NPAS1, DHRS12, CNGB1, FOXD1, CLIC5, S100A7A

Low expression (164):
MED24, NT5C, CALR3, LOC100506272, GALK2, HAAO, POT1, CCNDBP1, CUL9, PTP4A2, LOC283887, GPIHBP1, LTN1, WDTC1, KCNJ6, SEC16B, SLCO6A1, CRTAC1, MAP3K20-AS1, FBXO43, USP6, PTH, OR5P3, TNF, LINC00526,
NUBPL, LOC100505797, CA13, LOC730098, HDAC10, OR10H1, P4HTM, ZSCAN1, TBXT, KIR2DS4, HLA-DRB6, DNAH8, TMEM91, ZSCAN12, ACTL6A, TARS2, RPL23AP32, JADE2, SPATS2, PHF19, ADIG, IRAK1, THYN1, ART5, ARHGAP31,
JAK1, CCL4, ADARB2-AS1, TNFRSF1B, PALB2, TOMM40L, MSH2, C11orf21, TSPEAR-AS2, SETD6, KLHL34, CCDC40, LINC00851, LHFPL4, NME8, SLC23A2, RTF2, C20orf173, ZNF189, LRRC55, ZIM2, KDM4D, CSMD3, CTSC, LINC00687,
UBA2, SMCO3, TIMP4, SAXO1, CSHL1, SSTR4, SACK1C, MADD, SP140, CFHR2, FANCF, C16orf82, CCDC57, ITGA7, DAPL1, EHBP1, KCNK2, HMGCLL1, ZBTB12, RHOBTB3, LOC100128239, EBF4, DHDH, EFCAB7, HTR1A,
KRT38, OR10A3, WSCD2, MUCL1, TEK, FAM186B, RCCD1, GDF5, CNTN2, KLHL3, TMEM39B, ODR4, MGC2889, TIPARP, LYPLAL1, ZC3HC1, KPNA2, MYF6, ITGB3BP, MARCHF1, CCND3, CMTR1, LRRC52, DUSP13B, FAM120C,
HIRIP3, DYRK3, CCHCR1, TMEM143, PRG3, C1RL, CXCL13, LOC100128993, COX8C, HAS2, TRAV8-3, BARX2, PCDHGB6, GFI1B, PRRX1, NPTX1, LOC100505853, DIPK2B, PIWIL2, KNTC1, ZPLD1, LINC02878, GPATCH11, TRAV30, CEBPZ,
RPL3L, PXT1, TPH1, MYOM1, C8B, HBG2, ZDHHC15, DENND4A, IGSF22, KNCN, PKHD1, DLK2, ROM1, B4GALT3

Gene set: JHUEM1
A immortal human uterus-derived cell line cell that has the characteristics: Japanese uterine endometrioid adenocarcinoma G2. Said CA125, CEA producing. (Cell Line Ontology, CLO_0050873)
